Organism: Homo sapiens
Source: miEAA, TransmiR Transcription factors precursor

microRNAs (274):
hsa-mir-3614 hsa-mir-6773 hsa-mir-6511a-2 hsa-mir-6077 hsa-mir-6809 hsa-mir-4511 hsa-mir-6876 hsa-mir-616 hsa-mir-4525 hsa-mir-4487 hsa-mir-6815 hsa-mir-573 hsa-mir-30e hsa-mir-592 hsa-mir-3943 hsa-mir-5689 hsa-mir-4692 hsa-mir-3135a hsa-mir-1976 hsa-mir-6134 hsa-mir-4658 hsa-mir-4258 hsa-mir-1290 hsa-mir-326 hsa-mir-4293
hsa-mir-4287 hsa-mir-181a-2 hsa-mir-4763 hsa-mir-612 hsa-mir-3972 hsa-mir-222 hsa-mir-1272 hsa-mir-6758 hsa-mir-1244-1 hsa-mir-555 hsa-mir-4477b hsa-mir-4663 hsa-mir-6073 hsa-mir-4688 hsa-mir-5694 hsa-mir-4695 hsa-mir-9903 hsa-mir-3680-2 hsa-mir-4738 hsa-mir-7850 hsa-mir-6511a-4 hsa-mir-181b-1 hsa-mir-3120 hsa-mir-582 hsa-mir-4485
hsa-mir-4707 hsa-mir-6788 hsa-mir-6888 hsa-mir-6844 hsa-mir-6780b hsa-mir-7162 hsa-mir-3922 hsa-mir-4515 hsa-mir-4490 hsa-mir-4800 hsa-mir-219a-1 hsa-mir-30c-1 hsa-mir-606 hsa-mir-941-1 hsa-mir-663a hsa-mir-570 hsa-mir-342 hsa-mir-4712 hsa-let-7b hsa-mir-6799 hsa-mir-6889 hsa-mir-11399 hsa-mir-29b-2 hsa-mir-8067 hsa-mir-4260
hsa-mir-6770-1 hsa-mir-5003 hsa-mir-5008 hsa-mir-1246 hsa-mir-4529 hsa-mir-8086 hsa-mir-6730 hsa-mir-203a hsa-mir-6835 hsa-mir-5191 hsa-mir-4775 hsa-mir-155 hsa-mir-6871 hsa-mir-4470 hsa-mir-3152 hsa-mir-6887 hsa-mir-6511b-2 hsa-mir-548q hsa-mir-9898 hsa-mir-6081 hsa-mir-3133 hsa-mir-2117 hsa-mir-5692b hsa-mir-1288 hsa-let-7a-3
hsa-mir-29c hsa-mir-4469 hsa-mir-580 hsa-mir-8082 hsa-mir-628 hsa-mir-639 hsa-mir-11401 hsa-mir-4664 hsa-mir-6867 hsa-mir-578 hsa-mir-6829 hsa-mir-6506 hsa-mir-4263 hsa-mir-6751 hsa-mir-1204 hsa-mir-9902-2 hsa-mir-575 hsa-mir-205 hsa-mir-3115 hsa-mir-4308 hsa-mir-221 hsa-mir-3609 hsa-mir-10396a hsa-mir-7847 hsa-mir-34c
hsa-mir-149 hsa-mir-4709 hsa-mir-12128 hsa-mir-584 hsa-mir-4516 hsa-mir-542 hsa-mir-133b hsa-mir-4479 hsa-mir-10527 hsa-mir-6847 hsa-mir-6842 hsa-mir-34b hsa-mir-26a-1 hsa-mir-4492 hsa-mir-1825 hsa-mir-450a-2 hsa-mir-6529 hsa-mir-630 hsa-mir-941-5 hsa-mir-7155 hsa-mir-6512 hsa-mir-3657 hsa-mir-1248 hsa-mir-4439 hsa-mir-3658
hsa-mir-4665 hsa-mir-6511a-3 hsa-mir-190b hsa-mir-6875 hsa-mir-4768 hsa-mir-4506 hsa-mir-4669 hsa-mir-4698 hsa-mir-374a hsa-mir-107 hsa-mir-4290 hsa-mir-941-4 hsa-mir-6814 hsa-mir-604 hsa-mir-3165 hsa-mir-6509 hsa-mir-619 hsa-mir-378a hsa-mir-4649 hsa-mir-6511a-1 hsa-mir-3619 hsa-mir-10392 hsa-mir-450a-1 hsa-mir-12136 hsa-mir-4802
hsa-mir-3648-2 hsa-mir-1305 hsa-mir-4256 hsa-mir-1910 hsa-mir-1276 hsa-mir-3189 hsa-mir-340 hsa-mir-938 hsa-mir-4803 hsa-mir-4648 hsa-mir-1228 hsa-mir-1243 hsa-mir-193a hsa-mir-653 hsa-mir-95 hsa-mir-936 hsa-mir-1322 hsa-mir-6893 hsa-mir-7153 hsa-mir-3941 hsa-mir-211 hsa-mir-130b hsa-mir-6770-3 hsa-mir-548ai hsa-mir-4640
hsa-mir-3191 hsa-mir-6499 hsa-mir-4788 hsa-mir-8070 hsa-mir-3178 hsa-mir-200b hsa-mir-5190 hsa-mir-4420 hsa-mir-6801 hsa-mir-429 hsa-mir-8078 hsa-mir-6880 hsa-mir-4503 hsa-mir-4520-1 hsa-mir-6797 hsa-mir-7109 hsa-mir-1266 hsa-mir-6124 hsa-mir-9902-1 hsa-mir-7854 hsa-mir-5584 hsa-mir-941-3 hsa-mir-6165 hsa-mir-320e hsa-mir-200a
hsa-mir-4764 hsa-mir-6736 hsa-mir-34a hsa-mir-4518 hsa-mir-4655 hsa-mir-101-2 hsa-mir-3173 hsa-mir-711 hsa-mir-143 hsa-mir-3177 hsa-mir-6770-2 hsa-mir-6510 hsa-mir-5572 hsa-mir-1324 hsa-mir-944 hsa-mir-548j hsa-mir-3666 hsa-mir-214 hsa-mir-141 hsa-mir-4520-2 hsa-mir-454 hsa-mir-1302-8 hsa-mir-489 hsa-mir-4636 hsa-mir-138-2
hsa-mir-5006 hsa-mir-202 hsa-mir-6741 hsa-mir-3921 hsa-mir-6762 hsa-mir-4780 hsa-mir-2278 hsa-mir-450b hsa-mir-4306 hsa-mir-6850 hsa-mir-200c hsa-mir-583 hsa-mir-4514 hsa-mir-4758 hsa-mir-4781 hsa-mir-3143 hsa-mir-941-2 hsa-mir-3136 hsa-mir-145 hsa-mir-1908 hsa-mir-4441 hsa-mir-544b hsa-mir-139 hsa-mir-4799

microRNA set: TP63
